lysosome fission
Canis lupus familiaris, Gene Ontology annotations

The process by which lysosomes undergo budding and fission to maintain their steady-state number, shape, size, composition and function, and to accomplish regeneration.

Identifier: GO:0170064
Parent terms: is a organelle fission
Aspect: biological process
Evidence codes: IEA electronic annotation

Genes annotated directly (1):
- MROH1 (maestro heat like repeat family member 1): involved in, IEA
